Organism: Homo sapiens
Source: Gene Ontology annotations
Aspect: biological process
Evidence codes: IBA biological aspect of ancestor; IEA electronic annotation; IMP mutant phenotype; ISS sequence or structural similarity

Genes annotated directly (3):
- DAGLA (diacylglycerol lipase alpha): involved in, IMP PMID:23502535; ISS; IBA; IEA
- FABP5 (fatty acid binding protein 5): involved in, IEA
- CNR1 (cannabinoid receptor 1): involved in, IEA

GO term: retrograde trans-synaptic signaling by endocannabinoid
Cell-cell signaling from postsynapse to presynapse, across the synaptic cleft, mediated by an endocannabinoid ligand.
Identifier: GO:0098921
Parent terms: is a retrograde trans-synaptic signaling by lipid; is a trans-synaptic signaling by endocannabinoid
